Organism: Mus musculus
Source: Gene Ontology annotations
Aspect: molecular function
Evidence codes: ISO sequence orthology

Genes annotated directly (1):
- Ube2l6 (ubiquitin-conjugating enzyme E2L 6): enables, ISO

GO term: ISG15 conjugating enzyme activity
Isoenergetic transfer of ISG15 from one protein to another via the reaction X-ISG15 + Y = Y-ISG15 + X, where both the X-ISG15 and Y-ISG15 linkages are thioester bonds between the C-terminal amino acid of ISG15 and a sulfhydryl side group of a cysteine residue.
Identifier: GO:0061653
Parent terms: is a ISG15 transferase activity; is a ubiquitin-like protein conjugating enzyme activity
